Organism: Homo sapiens
Source: CellMarker 2.0
Tissue: Salivary gland
Condition: normal

Marker genes (3):
- LPO (lactoperoxidase): experiment (PMID 33207190)
- STATH (statherin): experiment (PMID 33207190)
- AMY1A (amylase alpha 1A): reported as AMY1; experiment (PMID 33207190)

Cell type: Serous cell, Salivary gland
Cell Ontology: CL:0000313
Papers: Functional Specialization of Human Salivary Glands and Origins of Proteins Intrinsic to Human Saliva. Cell reports 2020 (PMID 33207190)
